# pectin catabolic process

Organism: Escherichia coli K-12
Source: Gene Ontology annotations
Aspect: biological process
Evidence codes: IEA electronic annotation

The chemical reactions and pathways resulting in the breakdown of pectin, a polymer containing a backbone of alpha-1,4-linked D-galacturonic acid residues.

Genes annotated directly (1):
- kduI (5-dehydro-4-deoxy-D-glucuronate isomerase): involved in, IEA

Identifier: GO:0045490
Synonyms: pectin breakdown; pectin catabolism; pectin degradation
Parent terms: is a polysaccharide catabolic process; is a pectin metabolic process
